Transcription factor: DEK (DEK proto-oncogene)
Species: Homo sapiens
Database: TFLink, small-scale evidence

Targets (5):
- BIRC3 (baculoviral IAP repeat containing 3): chromatin immunoprecipitation assay, inferred by curator [GTRD, ReMap, TRRUST]; PMID 29087512, 29126285, 27924024, 16829531
- HLA-DQB1 (major histocompatibility complex, class II, DQ beta 1): inferred by curator [TRRUST]; PMID 12823858, 29087512
- CXCL8 (C-X-C motif chemokine ligand 8): inferred by curator [TRRUST]; PMID 29087512, 16829531
- PRDX5 (peroxiredoxin 5): chromatin immunoprecipitation assay, inferred by curator [ReMap, TRRUST]; PMID 29087512, 29126285, 19229864
- BCL2 (BCL2 apoptosis regulator): inferred by curator [TRRUST]; PMID 29087512, 17685435
